# Mercury Poisoning

Organism: Homo sapiens
Source: Harmonizome dataset CTD Gene-Disease Associations
Set type: disease
Association: gene-disease associations by manual literature curation
Measurement: association by literature curation

Genes (256):
APOE, ALAD, GSR, HMOX1, CAT, NFE2L2, SOD1, TXNRD1, NQO1, FN1, IFNG, G6PD, BCL2, IL1B, ALB, HSPA1A, IGF1, MAPK1, IL6, CASP3, NOS2, BAX, C3, MAPK8, GPX1,
NFKB1, BCL2L1, CASP9, CDKN1A, FOS, GCLC, PNP, TP53, DDIT3, MAPK9, GCLM, HSPA1B, ACHE, CYP1A1, IKBKB, TNF, SLC1A3, SP1, CBS, AKT1, FOSL1, SPP1, IL10, GSTP1, MT1A,
CYP2E1, HSPA5, COL1A1, ABCC2, MAPK3, GAPDH, APP, CLU, FAS, CEBPB, ODC1, DUSP1, GSTA1, IL4, PARP1, CYP1B1, SELE, CCL5, PTGS2, XBP1, SSR2, GSK3B, CCL2, CHAC1, UCP2,
CTSD, CASP7, SQSTM1, CFB, GADD45A, RELA, GSTA4, CDC37, CCNB1, VCAM1, HSPD1, SLC30A1, CDC42, SLC7A5, HSPA4, PRKCA, GSTM1, GSTT1, NFKBIA, TGFB1, SLC11A2, NGF, HSPA8, HIF1A, JUNB,
EGR1, PON1, SELENOP, ARG2, TFRC, MAPK12, VEGFA, JUN, GSS, RPS15, ZFP36, SOD2, MDM2, ALAS1, SP3, EGFR, PIK3R1, CCL3, GSTA2, S100A8, SELENOW, ADM, RAC1, JAK2, P4HA1,
PRDX1, SLC7A11, MYC, INS, ABCC1, CXCL8, SLC2A4, HSP90B1, ICAM1, MAP2K4, CXCL1, ABCB1, CXCL2, TRIB3, LCN2, HGF, GSTM3, CPT1A, FABP7, CD14, TF, CHST6, MMP9, CASP8, CP,
GATM, SERPINE1, HSPA6, STAT3, HAVCR1, CRP, IL2, MKI67, MMP1, CCND1, CFTR, PDK1, MT-CO1, TOP2A, RPL12, MAP3K5, BAD, JAK1, MYCBP, ACO2, SERPINB2, AGT, PLK2, TSC22D3, NAT1,
IFRD1, PRDX6, CDH1, UBE2C, HSPB1, ACADM, GOT1, CCL11, FLT1, AQP1, AQP3, TARDBP, CSTF3, HMGCR, SLC3A2, ATF3, HEPH, HSPA9, SLC11A1, MAFF, BDNF, LDHA, RAD51, PGR, NLRP3,
CDK1, BBC3, AGO2, PTK2, ABHD4, CHUK, APOB, FTH1, CCNG1, ANKRD37, TXN, PGM1, ASNS, IER3, DNMT1, CCND3, MGST1, AFP, TES, GPX3, TXNRD2, NDRG1, MTF1, CHKA, FUS,
CRYAB, CDKN1B, SNCA, PCK1, USP2, IGFBP1, CTSB, NINJ1, MGMT, CHEK1, ITGB5, ACTB, KYNU, HPX, SULF2, PMAIP1, PTGER2, TIMP2, TALDO1, INSIG2, HSP90AA1, COL1A2, SYNCRIP, CXCL12, PCNA,
PARK7, OSGIN1, GFAP, LYN, RTN4, NR4A1

Link: http://ctdbase.org/detail.go?type=disease&acc=MESH:D008630
